ATP-dependent DNA/DNA annealing activity
Gallus gallus, Gene Ontology annotations

An ATP-dependent activity that facilitates the formation of a complementary double-stranded DNA molecule.

Identifier: GO:0036310
Synonyms: nucleoside-triphosphatase activity involved in DNA annealing
Parent terms: is a ATP-dependent activity, acting on DNA; is a DNA/DNA annealing activity
Aspect: molecular function
Evidence codes: IBA biological aspect of ancestor; IEA electronic annotation; ISS sequence or structural similarity

Genes annotated directly (3):
- ZRANB3 (zinc finger RANBP2-type containing 3): enables, IBA; IEA
- SMARCAL1 (SWI/SNF related, matrix associated, actin dependent regulator of chromatin, subfamily a like 1): enables, IBA; IEA
- RAD54L (RAD54-like (S. cerevisiae)): enables, IEA; ISS
